# acute myocarditis

Organism: Xenopus tropicalis
Source: Alliance of Genome Resources disease annotations
Evidence codes: IEA electronic annotation

Associated genes (1):
- cd40 (CD40 molecule, TNF receptor superfamily member 5): marker via orthology, IEA based on CD40 (Hsa)

Identifier: DOID:3951
Parent terms: is a myocarditis
